Decreased Caudal Vertebrae Number MP:0001539
Mus musculus, Enrichr library MGI Mammalian Phenotype Level 4 2024

Set type: genes associated with a phenotype
Resource: http://www.informatics.jax.org/

Genes (25):
T Dusp4 Twsg1 Axin1 Mta1 Rpl38 Zmynd8 Nrarp Dact1 Sfn Noto Fgfr1 Fgf3 Dll3 Gdf11 Zbtb16 Lfng Wls Rpl24 Pex3 Ndc1 Rps7 Brd7 Wnt3a Zic3
